# TG(16:0/22:1(13Z)/22:5(7Z,10Z,13Z,16Z,19Z))

Organism: Homo sapiens
Source: Harmonizome dataset HMDB Metabolites of Enzymes
Set type: metabolite
Association: protein-metabolite associations by manual literature curation
Measurement: association by literature curation

Genes (34):
- MOGAT2 (monoacylglycerol O-acyltransferase 2)
- LIPC (lipase C, hepatic type)
- PLB1 (phospholipase B1)
- MGLL (monoglyceride lipase)
- APOE (apolipoprotein E)
- DGAT2 (diacylglycerol O-acyltransferase 2)
- PNLIPRP2 (pancreatic lipase related protein 2 (gene/pseudogene))
- SLC27A1 (solute carrier family 27 member 1)
- APOC3 (apolipoprotein C3)
- CES1 (carboxylesterase 1)
- CPT1A (carnitine palmitoyltransferase 1A)
- DGAT1 (diacylglycerol O-acyltransferase 1)
- LIPA (lipase A, lysosomal acid type)
- CPT2 (carnitine palmitoyltransferase 2)
- PNLIPRP1 (pancreatic lipase related protein 1)
- LIPG (lipase G, endothelial type)
- CPT1B (carnitine palmitoyltransferase 1B)
- APOA4 (apolipoprotein A4)
- LPL (lipoprotein lipase)
- MTTP (microsomal triglyceride transfer protein)
- APOB (apolipoprotein B)
- CEL (carboxyl ester lipase)
- APOA5 (apolipoprotein A5)
- LIPE (lipase E, hormone sensitive type)
- APOA1 (apolipoprotein A1)
- LIPF (lipase F, gastric type)
- CETP (cholesteryl ester transfer protein)
- MOGAT1 (monoacylglycerol O-acyltransferase 1)
- CD36 (CD36 molecule (CD36 blood group))
- P4HB (prolyl 4-hydroxylase subunit beta)
- PNLIP (pancreatic lipase)
- PNPLA4 (patatin like domain 4, phospholipase and triacylglycerol lipase)
- MOGAT3 (monoacylglycerol O-acyltransferase 3)
- PNPLA3 (patatin like domain 3, 1-acylglycerol-3-phosphate O-acyltransferase)

Link: http://www.hmdb.ca/metabolites/HMDB44218
